childhood-onset asthma
Rattus norvegicus, Alliance of Genome Resources disease annotations

A chronic asthma that is characterized by first presentation in early childhood.

Identifier: DOID:0080815
Synonyms: childhood asthma
Parent terms: is a chronic asthma
Evidence codes: IEA electronic annotation

Associated genes (31):
- Adrb2 (adrenoceptor beta 2): implicated via orthology, IEA based on ADRB2 (Hsa)
- Ctnna3 (catenin alpha 3): implicated via orthology, IEA based on CTNNA3 (Hsa)
- Cyp27b1 (cytochrome P450, family 27, subfamily b, polypeptide 1): implicated via orthology, IEA based on CYP27B1 (Hsa)
- Dennd1b (DENN domain containing 1B): implicated via orthology, IEA based on DENND1B (Hsa)
- Edn1 (endothelin 1): marker via orthology, IEA based on EDN1 (Hsa)
- Flg (filaggrin): implicated via orthology, IEA based on FLG (Hsa)
- Gc (vitamin D binding protein): marker via orthology, IEA based on GC (Hsa)
- Glcci1 (glucocorticoid induced 1): implicated via orthology, IEA based on GLCCI1 (Hsa)
- Hlx (H2.0-like homeobox): implicated via orthology, IEA based on HLX (Hsa)
- Ikzf3 (IKAROS family zinc finger 3): implicated via orthology, IEA based on IKZF3 (Hsa)
- Il17a (interleukin 17A): implicated via orthology, IEA based on IL17A (Hsa)
- Il17f (interleukin 17F): implicated via orthology, IEA based on IL17F (Hsa)
- LOC100911252 (peptidyl-prolyl cis-trans isomerase A-like): marker via orthology, IEA based on PPIA (Hsa)
- Nfkbia (NFKB inhibitor alpha): implicated via orthology, IEA based on NFKBIA (Hsa)
- Npsr1 (neuropeptide S receptor 1): implicated via orthology, IEA based on NPSR1 (Hsa)
- Ormdl3 (ORMDL sphingolipid biosynthesis regulator 3): implicated via orthology, IEA based on ORMDL3 (Hsa)
- Phf11 (PHD finger protein 11): implicated via orthology, IEA based on PHF11 (Hsa)
- Phf11a (PHD finger protein 11A): implicated via orthology, IEA based on PHF11 (Hsa)
- Phf11b (PHD finger protein 11B): implicated via orthology, IEA based on PHF11 (Hsa)
- Ppia (peptidylprolyl isomerase A): marker via orthology, IEA based on PPIA (Hsa)
- Ppial4d (peptidylprolyl isomerase A (cyclophilin A)-like 4D): marker via orthology, IEA based on PPIA (Hsa)
- Rcbtb1 (RCC1 and BTB domain containing protein 1): implicated via orthology, IEA based on RCBTB1 (Hsa)
- Rora (RAR-related orphan receptor A): implicated via orthology, IEA based on RORA (Hsa)
- Sema3d (semaphorin 3D): implicated via orthology, IEA based on SEMA3D (Hsa)
- Spink5 (serine peptidase inhibitor, Kazal type 5): implicated via orthology, IEA based on SPINK5 (Hsa)
- Stip1 (stress-induced phosphoprotein 1): implicated via orthology, IEA based on STIP1 (Hsa)
- Tbx21 (T-box transcription factor 21): implicated via orthology, IEA based on TBX21 (Hsa)
- Timd4 (T-cell immunoglobulin and mucin domain containing 4): implicated via orthology, IEA based on TIMD4 (Hsa)
- Trpa1 (transient receptor potential cation channel, subfamily A, member 1): implicated via orthology, IEA based on TRPA1 (Hsa)
- Vdr (vitamin D receptor): marker via orthology, IEA based on VDR (Hsa)
- Zpbp2 (zona pellucida binding protein 2): implicated via orthology, IEA based on ZPBP2 (Hsa)
